# 4933434E20Rik

Organism: Mus musculus
Source: miEAA, miRTarBase mature

microRNAs (2):
- mmu-miR-362-5p
- mmu-miR-181a-5p
